# glycogen storage disease

Organism: Xenopus laevis
Source: Alliance of Genome Resources disease annotations
Evidence codes: IEA electronic annotation

A glycogen metabolism disorder that has material basis in enzymes deficiencies necessary in the processing of glycogen synthesis or breakdown within muscles, liver, and other cell types.

Associated genes (12):
- gyg1.L (glycogenin 1 L homeolog): implicated via orthology, IEA based on GYG1 (Hsa)
- gyg1.S (glycogenin 1 S homeolog): implicated via orthology, IEA based on GYG1 (Hsa)
- phka1.L (phosphorylase kinase, alpha 1 (muscle) L homeolog): implicated via orthology, IEA based on PHKA1 (Hsa)
- phkg2.L (phosphorylase kinase, gamma 2 (testis) L homeolog): implicated via orthology, IEA based on PHKG2 (Hsa)
- prkag2.L (protein kinase, AMP-activated, gamma 2 non-catalytic subunit L homeolog): implicated via orthology, IEA based on PRKAG2 (Hsa)
- prkag2.S (protein kinase, AMP-activated, gamma 2 non-catalytic subunit S homeolog): implicated via orthology, IEA based on PRKAG2 (Hsa)
- pygl.L (phosphorylase, glycogen, liver L homeolog): implicated via orthology, IEA based on PYGL (Hsa)
- pygl.S (phosphorylase, glycogen, liver S homeolog): implicated via orthology, IEA based on PYGL (Hsa)
- rbck1.L (RanBP-type and C3HC4-type zinc finger containing 1 L homeolog): implicated via orthology, IEA based on RBCK1 (Hsa)
- rbck1.S (RanBP-type and C3HC4-type zinc finger containing 1 S homeolog): implicated via orthology, IEA based on RBCK1 (Hsa)
- slc2a2.L (solute carrier family 2 member 2 L homeolog): implicated via orthology, IEA based on SLC2A2 (Hsa)
- slc2a2.S (solute carrier family 2 member 2 S homeolog): implicated via orthology, IEA based on SLC2A2 (Hsa)

Further genes annotated to more specific terms (30):
- g6pc1.2.S (glucose-6-phosphatase, catalytic subunit 1, gene 2 S homeolog)
- lamp2.S (lysosomal-associated membrane protein 2 S homeolog)
- slc37a4.S (solute carrier family 37 member 4 S homeolog)
- pygb.S (''pygb''glycogen phosphorylase B S homeolog)
- g6pc1.3.L (glucose-6-phosphatase, catalytic subunit 1, gene 3 L homeolog)
- ldha.L (lactate dehydrogenase A L homeolog)
- pgam2.S (phosphoglycerate mutase 2 S homeolog)
- pgam2.L (phosphoglycerate mutase 2 L homeolog)
- pgm1.S (phosphoglucomutase 1 S homeolog)
- pgm1.L (phosphoglucomutase 1 L homeolog)
- agl.L (amylo-alpha-1,6-glucosidase and 4-alpha-glucanotransferase L homeolog)
- g6pc1.S (glucose-6-phosphatase, catalytic subunit 1, gene 1 S homeolog)
- agl.S (amylo-alpha-1,6-glucosidase and 4-alpha-glucanotransferase S homeolog)
- gys1.L (glycogen synthase 1 L homeolog)
- g6pc1.2.L (glucose-6-phosphatase, catalytic subunit 1, gene 2 L homeolog)
- pfkm.S (phosphofructokinase, muscle S homeolog)
- g6pc1.L (glucose-6-phosphatase, catalytic subunit 1, gene 1 L homeolog)
- g6pc1.3.S (glucose-6-phosphatase, catalytic subunit 1, gene 3 S homeolog)
- aldoa.L (aldolase, fructose-bisphosphate A L homeolog)
- ldha.S (lactate dehydrogenase A S homeolog)
- gbe1.S (glucan (1,4-alpha-), branching enzyme 1 S homeolog)
- phkb.S (phosphorylase kinase, beta S homeolog)
- gbe1.L (glucan (1,4-alpha-), branching enzyme 1 L homeolog)
- lamp2.L (lysosomal-associated membrane protein 2 L homeolog)
- aldoa.S (aldolase, fructose-bisphosphate A S homeolog)
- phkb.L (phosphorylase kinase, beta L homeolog)
- slc37a4.L (solute carrier family 37 member 4 L homeolog)
- gys1.S (glycogen synthase 1 S homeolog)
- pfkm.L (phosphofructokinase, muscle L homeolog)
- pygb.L (''pygb''glycogen phosphorylase B L homeolog)

Identifier: DOID:2747
Synonyms: glycogenoses; glycogenosis; glycogen storage diseases
Parent terms: is a glycogen metabolism disorder
Child terms with annotated genes: Danon disease (2); glycogen storage disease XV (2); glycogen storage disease IX (4); muscle glycogen storage disease (2); glycogen storage disease X (2); glycogen storage disease XI (2); glycogen storage disease XII (2); congenital disorder of glycosylation It (2); glycogen storage disease I (8); lethal congenital glycogen storage disease of heart (2); glycogen storage disease VII (2); glycogen storage disease V (2); glycogen storage disease III (2); glycogen storage disease IV (2); glycogen storage disease VI (2)
